hsa-miR-3922-5p
Homo sapiens, Harmonizome dataset TargetScan Predicted Conserved microRNA Targets

Link: http://www.targetscan.org/cgi-bin/targetscan/vert_70/targetscan.cgi?mirg=hsa-miR-3922-5p
Set type: microRNA
Association: target gene-microRNA associations predicted using conserved miRNA seed sequences
Measurement: association by computational motif search

Genes (338):
LENEP FKBP3 ZFX GNA11 FLI1 NAP1L1 ARHGAP35 COL19A1 GID4 ZNF451 NAGS RFK ZFY ICA1L CD47 HNRNPH1 RNF214 GP2 ANKH BCL11A ARSJ AGR2 BRWD1 ARSI APBA2
GALT IPO9 ABCG5 TRHDE CNGA2 ATXN7 B3GNT1 KIF3C DCUN1D5 LRRC41 HNRNPF GLCCI1 ELFN2 BTG1 ABHD4 RXRB SHISA7 ZC3H4 USP37 DGKG GMEB2 LTBP2 EFCC1 TMEM82 RNF13
PCDH19 BTF3L4 TES C1GALT1 NABP1 DENND6A ST6GALNAC6 FAM216B TAB2 ZNF205 CIT RNGTT CELF3 SH3PXD2A NCOA1 RIC3 YTHDF3 ZBTB18 PPM1D INTS6 TMEM260 RPRD1A NKAIN1 AMOT FGF5
TNPO1 BDNF LARP4 MYO16 JOSD1 TMPPE MAGI3 GIPC3 SHC1 CD2AP TRAPPC8 DDI1 JARID2 PFN2 CACNG2 MINK1 HMOX1 RIMS1 RBSN PPT2 LIF DSEL HOXC13 TMEM164 PPP3CC
DYRK1B CDC25B NFATC3 CRKL GJC1 PPFIA2 TCF12 ERG PEA15 FOXL2 CREBZF ERC1 WTAP ZNF280B KLF13 AKAP7 CASK TYRO3 PRRT2 SOWAHB GGT7 SH2B3 NRN1 TLK1 OPHN1
GABRA5 LSM10 TRPM4 CCDC50 ERRFI1 TSN WHRN SCN4B MARCHF5 ATG13 RAB5B TM2D3 RETREG3 RBMS3 JPH4 OSBPL6 VCP KPNA4 FXYD7 ARHGEF2 CDC42SE2 PTPRT ARL10 SEPTIN7 MBNL1
FAF2 SRSF2 OVOL2 FAM168B TMEM63C RUNDC3B SYNCRIP MAP3K3 PRTG NAA15 NEO1 FOXL1 ST8SIA1 DPYSL3 PDPK1 SYP ICE2 INSIG1 MAPK6 SEC61A1 PDS5A FXR1 TMEM64 MME SRF
ABRAXAS2 SOX11 UBE2M ANKS1B FGF14 OSBPL8 ARPP19 MAEA SP1 ADCYAP1R1 MLLT3 DLX5 SLC26A2 FSTL4 NYNRIN CBL OSGIN2 ATP11B KCNN3 CSRNP1 ZNF710 USP1 MANEAL CD2BP2 TRIM39
GATC ZBTB11 NF2 PEX26 MEX3C LEMD2 UBTD1 GPBP1L1 TNRC6B ENAH PEG3 ANKIB1 PIP4K2C GABRB3 MYLK4 BRSK1 GPT2 GOSR1 ITPRIPL2 BORCS7 TJP1 NUFIP2 AGAP2 MAP3K2 PGAP1
SLC12A2 KAT6B SOCS7 NALF2 REEP3 SARM1 IGSF11 NAGA FLRT3 CYLD VPS37C ALG6 YPEL2 CELSR2 INSM1 TMEM117 SCRN1 PLEKHO2 MYRIP LEPROT IQSEC1 BPTF MIDEAS CCDC120 ACVR2B
GSE1 GCH1 VAMP7 LRRTM3 ARFGEF3 FSTL5 ACVR1C DICER1 BNC2 IRGQ TNRC6A ERN1 RIMBP2 MCMBP GABRA4 SLC27A4 BRD4 SLC12A9 DCAF7 PURB FLOT2 EFHC1 SELENOT RDH10 CHD7
CACFD1 SUV39H1 NEURL1B ZNRF3 ZNF25 BEAN1 NFYA LEPROTL1 SPTBN4 GID8 ESRRA GNAI2 CACUL1 PI4K2A LHX6 PARP16 MAVS GLIS3 SSH1 KCTD2 TSPAN15 DPYSL5 CAMKV PIK3IP1 GPR173
CNP MINAR1 MLEC SPOCK2 PSKH1 CHTF8 ADGRL1 PHF19 TSPYL4 NRP2 CLOCK ZMAT3 FAM120C ELAVL1 MYSM1 TENM1 KIF3B AKAP13 ZNF516 SORCS2 ULK2 NFIB WNK3 RIMS3 MMP16
BCL11B MIB1 ATOH8 TANC2 BACH2 ANKRD52 RRP15 BCL2L11 TET3 RBM8A CUX1 NFASC TNS1
